Disease: Heinz body anemia
Species: Saccharomyces cerevisiae S288C
Database: Alliance of Genome Resources disease annotations
Description: A congenital nonspherocytic hemolytic anemia characterized by nonspherocytic hemolytic anemia of Dacie type I with Heinz bodies seen in erythrocytes after splenectomy that has material basis in heterozygous mutation in the HBA1, HBA2 or HBB genes on chromosome 11p15.4, 16p13.3, and 16p13.3, respectively.
Identifier: DOID:0111363
Synonyms: Heinz Body Anemias; Heinz Body Hemolytic Anemia
Parent terms: is a autosomal dominant disease; is a congenital nonspherocytic hemolytic anemia
Evidence codes: IEA electronic annotation

Associated genes (1):
- GLR1 (glutathione-disulfide reductase GLR1): marker via orthology, IEA based on GSR (Hsa)
